adenocarcinoma in situ
Danio rerio, Alliance of Genome Resources disease annotations

An in situ carcinoma that derives from epithelial cells of glandular origin.

Identifier: DOID:4943
Synonyms: Intraepithelial Adenocarcinoma; intraepithelial adenocarcinomas; Preinvasive Adenocarcinoma; preinvasive adenocarcinomas
Parent terms: is a adenocarcinoma; is a in situ carcinoma; is a Morphological and Microscopic Findings
Evidence codes: IEA electronic annotation

Associated genes (1):
- fancf (FA complementation group F): implicated via orthology, IEA based on FANCF (Hsa)
